hsa00903 Limonene and pinene degradation
Homo sapiens, miEAA, miRWalk Pathways mature

microRNAs (43):
hsa-miR-124-3p, hsa-miR-152-3p, hsa-miR-423-3p, hsa-let-7d-5p, hsa-miR-15b-5p, hsa-miR-128-3p, hsa-miR-30a-5p, hsa-miR-186-5p, hsa-miR-98-5p, hsa-miR-1226-3p, hsa-miR-93-5p, hsa-miR-7-5p, hsa-miR-497-5p, hsa-miR-92a-3p, hsa-miR-10a-5p, hsa-miR-328-3p, hsa-miR-877-3p, hsa-miR-192-5p, hsa-miR-484, hsa-miR-421, hsa-miR-100-5p, hsa-miR-16-5p, hsa-let-7f-5p, hsa-miR-21-5p, hsa-miR-99b-5p,
hsa-miR-221-3p, hsa-let-7a-5p, hsa-let-7b-5p, hsa-miR-26b-5p, hsa-miR-30b-5p, hsa-miR-215-5p, hsa-miR-27a-3p, hsa-miR-24-3p, hsa-miR-361-5p, hsa-miR-155-5p, hsa-miR-615-3p, hsa-miR-181a-5p, hsa-miR-193b-3p, hsa-miR-335-5p, hsa-miR-130b-5p, hsa-miR-125a-5p, hsa-miR-34a-5p, hsa-miR-1-3p
